CDK15 (cyclin dependent kinase 15)
Homo sapiens, KEA3, BioGRID 2021 library

Content: binding partners from BioGRID

Interacting proteins (106):
SERPINB5, CDC37, TRIM29, HMOX1, HSP90AB3P, A2ML1, IQGAP1, DNMT3B, EVPL, NARS1, APOBEC3A, AFF4, ACP3, TMEM40, ATAD3B, POF1B, NIBAN2, HSP90AA5P, S100A7A, ALDH1A3, CCT4, FCHSD1, KLK7, SERPINB8, IL36G,
CPA4, FGG, CCT2, ME1, IGHG1, HSP90AA4P, SERPINB1, C3, PYCARD, ACP7, H3-7, RBM14, NOP58, UGT1A9, TGM3, TGM1, TRIM25, NDRG1, KLK10, CALML5, SERPINB4, HSP90AA1, STAT3, EPPK1, MACROH2A1,
RAB25, SULT2B1, LTF, TJP2, IGKC, COXFA4, SERPINA3, IVL, CCT6B, HMGCS1, HSP90AB4P, TYMP, TREX2, RNASE7, CDK18, HSP90AB1, PPL, PSME2, S100A7, ROCK1, NCCRP1, MARK2, ENDOU, PKP3, IL36RN,
JUP, FKBP5, CDK9, DSP, ANXA8L1, SERPINB3, IL1RN, ZNF185, NDRG2, ANKRD22, EPS8L1, AKR1B10, CRYBG1, HAL, PSME1, HEXIM1, ARHGAP1, IL18, CRABP2, SERPINB7, PLA2G4E, LARP7, CDK2, ORM1, SQOR,
CALML3, SBSN, CAPG, SDR16C5, PDCL, IGHG2
